# LDHB

Organism: Homo sapiens
Source: miEAA, NPInter mature

microRNAs (63):
- hsa-miR-4295
- hsa-miR-1276
- hsa-miR-301b-3p
- hsa-miR-3185
- hsa-miR-326
- hsa-miR-512-3p
- hsa-miR-19b-1-5p
- hsa-miR-640
- hsa-miR-138-2-3p
- hsa-miR-4644
- hsa-miR-490-3p
- hsa-miR-23b-3p
- hsa-miR-338-3p
- hsa-miR-498-5p
- hsa-miR-1244
- hsa-miR-132-3p
- hsa-miR-330-3p
- hsa-miR-24-2-5p
- hsa-miR-130a-3p
- hsa-miR-633
- hsa-miR-324-3p
- hsa-miR-4330
- hsa-miR-139-3p
- hsa-miR-2053
- hsa-miR-335-3p
- hsa-miR-107
- hsa-miR-135b-3p
- hsa-miR-212-5p
- hsa-miR-4306
- hsa-miR-569
- hsa-miR-582-3p
- hsa-miR-124-3p
- hsa-miR-185-3p
- hsa-miR-548g-3p
- hsa-miR-493-3p
- hsa-miR-323a-3p
- hsa-miR-590-3p
- hsa-miR-101-3p
- hsa-miR-603
- hsa-miR-1279
- hsa-miR-513a-3p
- hsa-miR-613
- hsa-miR-766-3p
- hsa-miR-570-3p
- hsa-miR-221-3p
- hsa-miR-301a-3p
- hsa-miR-23a-3p
- hsa-miR-186-3p
- hsa-miR-760
- hsa-miR-375-3p
- hsa-miR-103a-2-5p
- hsa-miR-100-5p
- hsa-miR-135a-5p
- hsa-miR-187-3p
- hsa-miR-516a-3p
- hsa-miR-34b-3p
- hsa-miR-346
- hsa-miR-3666
- hsa-miR-454-3p
- hsa-miR-615-3p
- hsa-miR-1243
- hsa-miR-130b-3p
- hsa-miR-548v
